Organism: Homo sapiens
Source: Harmonizome dataset HMDB Metabolites of Enzymes
Set type: metabolite
Association: protein-metabolite associations by manual literature curation
Measurement: association by literature curation

Genes (34):
- APOA1 (apolipoprotein A1)
- APOA4 (apolipoprotein A4)
- APOA5 (apolipoprotein A5)
- APOB (apolipoprotein B)
- APOC3 (apolipoprotein C3)
- APOE (apolipoprotein E)
- CD36 (CD36 molecule (CD36 blood group))
- CEL (carboxyl ester lipase)
- CES1 (carboxylesterase 1)
- CETP (cholesteryl ester transfer protein)
- CPT1A (carnitine palmitoyltransferase 1A)
- CPT1B (carnitine palmitoyltransferase 1B)
- CPT2 (carnitine palmitoyltransferase 2)
- DGAT1 (diacylglycerol O-acyltransferase 1)
- DGAT2 (diacylglycerol O-acyltransferase 2)
- LIPA (lipase A, lysosomal acid type)
- LIPC (lipase C, hepatic type)
- LIPE (lipase E, hormone sensitive type)
- LIPF (lipase F, gastric type)
- LIPG (lipase G, endothelial type)
- LPL (lipoprotein lipase)
- MGLL (monoglyceride lipase)
- MOGAT1 (monoacylglycerol O-acyltransferase 1)
- MOGAT2 (monoacylglycerol O-acyltransferase 2)
- MOGAT3 (monoacylglycerol O-acyltransferase 3)
- MTTP (microsomal triglyceride transfer protein)
- P4HB (prolyl 4-hydroxylase subunit beta)
- PLB1 (phospholipase B1)
- PNLIP (pancreatic lipase)
- PNLIPRP1 (pancreatic lipase related protein 1)
- PNLIPRP2 (pancreatic lipase related protein 2 (gene/pseudogene))
- PNPLA3 (patatin like domain 3, 1-acylglycerol-3-phosphate O-acyltransferase)
- PNPLA4 (patatin like domain 4, phospholipase and triacylglycerol lipase)
- SLC27A1 (solute carrier family 27 member 1)

Gene set: TG(16:1(9Z)/18:3(6Z,9Z,12Z)/18:3(6Z,9Z,12Z))
Link: http://www.hmdb.ca/metabolites/HMDB48773
